microRNA set: COX8C
Species: Homo sapiens
Database: miEAA, miRTarBase mature

microRNAs (1):
hsa-miR-132-3p
